# peptidylamidoglycolate lyase activity

Organism: Mus musculus
Source: Gene Ontology annotations
Aspect: molecular function
Evidence codes: IDA direct assay; IEA electronic annotation; ISO sequence orthology; ISS sequence or structural similarity

Catalysis of the reaction: peptidylamidoglycolate = peptidyl amide + glyoxylate.

Genes annotated directly (1):
- Pam (peptidylglycine alpha-amidating monooxygenase): enables, IDA (has input Oxt; part of protein maturation) PMID:9562574; IEA; ISS; ISO

Identifier: GO:0004598
Parent terms: is a amidine-lyase activity; is a catalytic activity, acting on a protein
